Organism: Homo sapiens
Source: miEAA, NPInter mature

microRNAs (12):
- hsa-miR-1184
- hsa-miR-125a-3p
- hsa-miR-125b-5p
- hsa-miR-1301-3p
- hsa-miR-130b-3p
- hsa-miR-186-3p
- hsa-miR-2909
- hsa-miR-331-3p
- hsa-miR-335-3p
- hsa-miR-548d-3p
- hsa-miR-548x-3p
- hsa-miR-664a-3p

microRNA set: HDGFRP2
